Organism: Rattus norvegicus
Source: miEAA, miRWalk GO mature

microRNAs (4):
rno-miR-1-3p rno-miR-145-5p rno-miR-15b-5p rno-miR-16-5p

microRNA set: GO0051607 defense response to virus
